Organism: Homo sapiens
Source: miEAA, NPInter mature

microRNAs (6):
- hsa-miR-15b-5p
- hsa-miR-215-5p
- hsa-miR-192-3p
- hsa-miR-613
- hsa-miR-338-3p
- hsa-miR-497-3p

microRNA set: SFXN4
